dilated cardiomyopathy
Mus musculus, Mouse Genome Informatics, Mammalian Phenotype annotations of single-gene genotypes

decreased function of the heart associated with cardiac enlargement and congestive heart failure

Identifier: MP:0002795
Synonyms: congestive cardiomyopathy
Parent terms: is a dilated heart; is a cardiomyopathy

Genes whose perturbation gives this phenotype (62):
- 3425401B19Rik (RIKEN cDNA 3425401B19 gene): 3425401B19Rik<em1Liyu>/3425401B19Rik<em1Liyu> PMID:38950288
- A1cf (APOBEC1 complementation factor): A1cf<Tg(Myh6-cre/Esr1*)1Jmk>/A1cf<+> PMID:19520971
- Abca5 (ATP-binding cassette, sub-family A member 5): Abca5<tm1Akya>/Abca5<tm1Akya> PMID:15870284
- Ace2 (angiotensin converting enzyme 2): Ace2<tm1Pngr>/Y PMID:17499227
- Atpaf1 (ATP synthase mitochondrial F1 complex assembly factor 1): Atpaf1<em1Cya>/Atpaf1<em1Cya> PMID:34375736
- Cap2 (cyclase associated actin cytoskeleton regulatory protein 2): Cap2<tm1a(EUCOMM)Wtsi>/Cap2<tm1a(EUCOMM)Wtsi> PMID:26616005; Cap2<tm1e(EUCOMM)Wtsi>/Cap2<tm1e(EUCOMM)Wtsi> PMID:22945801
- Cav1 (caveolin 1, caveolae protein): Cav1<tm1Krc>/Cav1<tm1Krc> PMID:12177436
- cmy1: cmy1/cmy1 PMID:19387734
- cmy2: cmy2/cmy2 PMID:19387734
- Cox7a1 (cytochrome c oxidase subunit 7A1): Cox7a1<tm1Hutt>/Cox7a1<tm1Hutt> PMID:22119795
- Csrp3 (cysteine and glycine-rich protein 3): Csrp3<tm1Crni>/Csrp3<tm1Crni> PMID:11087268
- Ctnna3 (catenin alpha 3): Ctnna3<tm1.1Fvr>/Ctnna3<tm1.1Fvr> PMID:22421363
- Ctsl (cathepsin L): Ctsl<tm1Cptr>/Ctsl<tm1Cptr> PMID:11972068
- Des (desmin): Des<tm1Cap>/Des<tm1Cap> PMID:14715896; Des<tm1.1Ccrs>/Des<tm1.1Ccrs> PMID:25394388; Des<tm1.1Ccrs>/Des<+> PMID:25394388
- Fkbp1a (FK506 binding protein 1a): Fkbp1a<tm1Zuk>/Fkbp1a<tm1Zuk> PMID:9461216
- Gas2l3 (growth arrest-specific 2 like 3): Gas2l3<tm1d(EUCOMM)Hmgu>/Gas2l3<tm1d(EUCOMM)Hmgu> PMID:28698371
- Gja5 (gap junction protein, alpha 5): Gja5<tm1Paul>/Gja5<tm1Paul> PMID:12842919
- Hbegf (heparin-binding EGF-like growth factor): Hbegf<tm2Mek>/Hbegf<tm2Mek> PMID:14597776
- Hexim1 (hexamethylene bis-acetamide inducible 1): Hexim1<Gt(XB322)Byg>/Hexim1<Gt(XB322)Byg> PMID:18079413
- Hnrnpa1 (heterogeneous nuclear ribonucleoprotein A1): Hnrnpa1<tm1.1Cyf>/Hnrnpa1<tm1.1Cyf> PMID:28077597
- Ighmbp2 (immunoglobulin mu DNA binding protein 2): Ighmbp2<nmd-2J>/Ighmbp2<nmd-2J> PMID:15069027
- Irx4 (Iroquois homeobox 4): Irx4<tm1Jse>/Irx4<tm1Jse> PMID:11238910
- Kras (Kras proto-oncogene, GTPase): Kras<tm1(Hras)Rdl>/Kras<tm1(Hras)Rdl> PMID:15864294
- Large1 (LARGE xylosyl- and glucuronyltransferase 1): Large1<vls>/Large1<vls> PMID:16111892; Large1<myd>/Large1<myd> PMID:16111892
- Ldb3 (LIM domain binding 3): Ldb3<tm6.2Chen>/Ldb3<tm6.2Chen> PMID:21303826
- Lemd2 (LEM domain containing 2): Lemd2<em1Eno>/Lemd2<em1Eno> PMID:36377660
- Lmna (lamin A): Lmna<tm1Gbon>/Lmna<tm1Gbon> PMID:22773734; Lmna<tm3Stw>/Lmna<tm3Stw> PMID:15972724; Lmna<tm5Lgf>/Lmna<tm5Lgf> PMID:20421363; 1 more
- Lmod2 (leiomodin 2 (cardiac)): Lmod2<tm1(KOMP)Vlcg>/Lmod2<tm1(KOMP)Vlcg> PMID:26487682; Lmod2<Tn(pb-Act-RFP)1.1Zhu>/Lmod2<Tn(pb-Act-RFP)1.1Zhu> PMID:27274810
- Lpo (lactoperoxidase): Lpo<em1Zlu>/Lpo<em1Zlu> PMID:34127712
- Lrrc10 (leucine rich repeat containing 10): Lrrc10<tm1Sgt>/Lrrc10<tm1Sgt> PMID:23236519
- Ly6e (lymphocyte antigen 6 family member E): Ly6e<tm1Zmt>/Ly6e<tm1Zmt> PMID:11784869
- Mcoln1 (mucolipin 1): Mcoln1<tm1Sasl>/Mcoln1<tm1Sasl> PMID:17924347
- Mrgprd (MAS-related GPR, member D): Mrgprd<tm5Mjz>/Mrgprd<tm5Mjz> PMID:30339496
- Mrps12 (mitochondrial ribosomal protein S12): Mrps12<em2.2Afi>/Mrps12<em2.2Afi> PMID:31721250
- mt-Rnr2 (16S rRNA, mitochondrial): mt-Rnr2<m1Dwa> PMID:11106380
- Mybpc3 (myosin binding protein C, cardiac): Mybpc3<tm1Jse>/Mybpc3<tm1Jse> PMID:10545522; Mybpc3<tm1.1Jse>/Mybpc3<tm1.1Jse> PMID:10545522; Mybpc3<tm1Jse>/Mybpc3<tm1Jse> PMID:15059932
- Myh10 (myosin, heavy polypeptide 10, non-muscle): Myh10<tm6(Myh9/GFP)Rsad>/Myh10<tm6(Myh9/GFP)Rsad> PMID:17519229
- Myh11 (myosin, heavy polypeptide 11, smooth muscle): Myh11<tm1Bdr>/Myh11<tm1Bdr> PMID:10854329
- Myh6 (myosin, heavy polypeptide 6, cardiac muscle, alpha): Myh6<tm1Jse>/Myh6<tm1Jse> PMID:9884344; Myh6<tm1Ces>/Myh6<+> PMID:16983074; Myh6<tm1Ces>/Myh6<tm1Ces> PMID:16983074; 2 more
- Myl2 (myosin, light polypeptide 2, regulatory, cardiac, slow): Myl2<tm2.1Chen>/Myl2<tm2.1Chen> PMID:22426213
- Nexn (nexilin): Nexn<tm1.1Zhh>/Nexn<tm1.1Zhh> PMID:26659360; Nexn<tm1.1Zhh>/Nexn<+> PMID:26659360; Nexn<em1Chen>/Nexn<em1Chen> PMID:32814711; 1 more
- Ngf (nerve growth factor): Ngf<tm1.1Blhe>/Ngf<+> PMID:23091165
- Opa3 (optic atrophy 3): Opa3<m1Votr>/Opa3<m1Votr> PMID:18222992
- Pdlim3 (PDZ and LIM domain 3): Pdlim3<tm1Krc>/Pdlim3<tm1Krc> PMID:11329061
- Pdlim5 (PDZ and LIM domain 5): Pdlim5<tm1.1Chen>/Pdlim5<tm1.1Chen> PMID:20538684
- Ppp1r13l (protein phosphatase 1, regulatory subunit 13 like): Ppp1r13l<wa3>/Ppp1r13l<wa3> PMID:15661756; Ppp1r13l<wa3-J>/Ppp1r13l<wa3-J> PMID:28069640
- Ppp3r1 (protein phosphatase 3, regulatory subunit B, alpha isoform (calcineurin B, type I)): Ppp3r1<tm1.1Jhon>/Ppp3r1<tm1.1Jhon> PMID:32882262
- Ptpn11 (protein tyrosine phosphatase, non-receptor type 11): Ptpn11<tm4.2Bgn>/Ptpn11<+> PMID:21339643; Ptpn11<tm1.1Ics>/Ptpn11<+> PMID:25288766
- Raf1 (Raf1 proto-oncogene, serine/threonine kinase): Raf1<tm1.1Bgn>/Raf1<+> PMID:21339642
- Rbm20 (RNA binding motif protein 20): Rbm20<em1Hide>/Rbm20<em1Hide> PMID:33110103; Rbm20<em3Wguo>/Rbm20<em3Wguo> PMID:35041844; Rbm20<em3Wguo>/Rbm20<+> PMID:35041844; 1 more
- Scn5a (sodium channel, voltage-gated, type V, alpha): Scn5a<tm3(SCN5A*)Rdn>/Scn5a<tm3(SCN5A*)Rdn> PMID:21824921; Scn5a<tm1(SCN5A)Rdn>/Scn5a<tm3(SCN5A*)Rdn> PMID:21824921
- Sgcd (sarcoglycan, delta (dystrophin-associated glycoprotein)): Sgcd<tm1Kcam>/Sgcd<tm1Kcam> PMID:10481911; Sgcd<tm1Ojml>/Sgcd<+> PMID:23695275; Sgcd<tm1Mcn>/Sgcd<tm1Mcn> PMID:23695275
- Slc6a4 (solute carrier family 6 (neurotransmitter transporter, serotonin), member 4): Slc6a4<tm1Kpl>/Slc6a4<tm1Kpl> PMID:16380550
- Slc6a6 (solute carrier family 6 (neurotransmitter transporter, taurine), member 6): Slc6a6<tm1Jaz>/Slc6a6<tm1Jaz> PMID:18407290
- Sod2 (superoxide dismutase 2, mitochondrial): Sod2<tm1Leb>/Sod2<tm1Leb> PMID:8790408; Sod2<tm1Cje>/Sod2<tm1Cje> PMID:7493016; Sod2<tm1Cje>/Sod2<tm1Cje> PMID:9462746; 1 more
- Tbx20 (T-box 20): Tbx20<tm1.1Rph>/Tbx20<+> PMID:15843414
- Terc (telomerase RNA component): Terc<tm1Rdp>/Terc<tm1Rdp> PMID:12505991
- Timp3 (tissue inhibitor of metalloproteinase 3): Timp3<tm1Rkho>/Timp3<tm1Rkho> PMID:16037568; Timp3<tm1Rkho>/Timp3<tm1Rkho> PMID:15262835
- Tnnt2 (troponin T2, cardiac): Tnnt2<tm2.1Feah>/Tnnt2<+> PMID:27936050
- Trim54 (tripartite motif-containing 54): Trim54<tm1Eno>/Trim54<tm1Eno> PMID:17360532
- Ttn (titin): Ttn<tm1Brge>/Ttn<+> PMID:19406126; Ttn<tm1.1Isrd>/Ttn<tm1.1Isrd> PMID:20855473
- Zmpste24 (zinc metallopeptidase, STE24): Zmpste24<tm1Otin>/Zmpste24<tm1Otin> PMID:11923874
